Cell type: Myeloid derived suppressor cell (MDSC), Bone marrow, Hepatocellular Carcinoma
Species: Homo sapiens
Database: CellMarker 2.0
Cell Ontology: CL:0000889
Papers: Myeloid signature reveals immune contexture and predicts the prognosis of hepatocellular carcinoma. The Journal of clinical investigation 2020 (PMID 32497024)
Tissue: Bone marrow
Condition: Hepatocellular Carcinoma

Marker genes (2):
- CD33 (CD33 molecule): experiment (PMID 32497024)
- ITGAM (integrin subunit alpha M): experiment (PMID 32497024)
